Organism: Drosophila melanogaster
Source: Alliance of Genome Resources curated wild-type expression

Genes expressed here (1):
- Dh44 (Diuretic hormone 44): (adult stage, in situ reporter) PMID:33658368

Further genes annotated to more specific terms (20):
AstA, AstC, CCHa1, CenB1A, Clk, CNMaR, cry, cyc, FMRFa, Gfrl, Ilp2, Lkr, Nplp1, Pdfr, per, Sik2, Slob, tim, TrpA1, Trpgamma

Structure: adult Dh44 neuron of brain
DH44-expressing neuron with a cell body located in the adult brain. Strongest expression is found in the pars intercerebralis, but many other somas are found in other regions of the brain (Lee et al., 2015).
Identifier: FBbt:00048427
Parent terms: is a Dh44 neuron; is a neurosecretory cell of adult brain; is a adult peptidergic neuron
Child terms with annotated genes: DN1a neuron (9); adult LP neuron (8); adult Dh44 neuron of pars intercerebralis (8)
